PICALM (Homo sapiens): relations recorded in curated interaction databases

PICALM interacts with ABCC2 (BioGRID) [PMID 22939629]; ACE2 (BioGRID) [PMID 34709727]; ACTB (IntAct/BioGRID) [PMID 26496610]; AGR2 (BioGRID) [PMID 30575818]; AHCY (IntAct) [PMID 28877994]; ANG (IntAct) [PMID 28777577]; ANK2 (IntAct) [PMID 31413325]; ANK3 (IntAct) [PMID 31413325]; ANLN (IntAct/BioGRID) [PMID 26496610]; AP2A1 (IntAct/BioGRID/HPRD) [PMID 10436022, 22939629, 28514442, 33961781]; AP2B1 (IntAct/BioGRID) [PMID 26496610, 34079125, 35831314]; AP2M1 (IntAct/BioGRID) [PMID 24067654, 26496610]; APEX1 (BioGRID) [PMID 28986522]; ARF6 (BioGRID) [PMID 34079125]; ARHGAP18 (BioGRID) [PMID 35271311]; ATF1 (BioGRID) [PMID 26344197]; ATF6B (BioGRID) [PMID 26186194]; ATG16L1 (BioGRID) [PMID 30196744]; ATG9A (BioGRID) [PMID 34369648]; ATP6V1E1 (BioGRID) [PMID 22939629]; ATP6V1F (BioGRID) [PMID 22939629]; ATXN1 (IntAct/BioGRID) [PMID 32296183]; ATXN1L (IntAct/BioGRID) [PMID 32296183]; B3GAT1 (BioGRID) [PMID 34079125]; BAG2 (BioGRID) [PMID 33961781].
PICALM interacts with BAZ2B (IntAct) [PMID 31413325]; BBS1 (BioGRID) [PMID 33961781]; BMI1 (IntAct) [PMID 34316702]; BMP2K (IntAct/BioGRID) [PMID 26496610, 28514442, 33961781]; BRCA1 (BioGRID) [PMID 34591612]; C10orf88 (BioGRID) [PMID 33961781]; C11orf52 (BioGRID) [PMID 34079125]; C9orf78 (BioGRID) [PMID 35241646]; CAPZA2 (IntAct/BioGRID) [PMID 26496610]; CAPZB (BioGRID) [PMID 35271311]; CARS1 (BioGRID) [PMID 26344197]; CASP3 (HPRD) [PMID 10926122]; CASP8 (HPRD) [PMID 10926122]; CBL (BioGRID) [PMID 36470425]; CCR1 (BioGRID) [PMID 33961781]; CCSER2 (BioGRID) [PMID 35271311]; CD55 (BioGRID) [PMID 22939629]; CDC42 (BioGRID) [PMID 31478661, 31871319]; CDC5L (IntAct/BioGRID) [PMID 20467437]; CDH1 (BioGRID) [PMID 25468996]; CDK9 (BioGRID) [PMID 26209609]; CENPQ (BioGRID) [PMID 33961781]; CFTR (IntAct) [PMID 26618866, 31324722, 36012204]; CHGB (IntAct) [PMID 31413325]; CIT (BioGRID) [PMID 31586073].
PICALM interacts with CLINT1 (IntAct/BioGRID) [PMID 26496610, 28514442, 33961781]; CLTA (IntAct/BioGRID) [PMID 26496610, 34079125, 35271311]; CLTB (IntAct/BioGRID) [PMID 26496610, 34079125, 35271311]; CLTC (IntAct/BioGRID/HPRD) [PMID 10436022, 26496610]; CLTCL1 (IntAct/BioGRID/HPRD) [PMID 10436022, 26496610, 28514442, 33961781]; CPPED1 (BioGRID) [PMID 26344197]; CRX (IntAct/BioGRID) [PMID 27107012]; CSTPP1 (BioGRID) [PMID 33961781]; CTTN (IntAct) [PMID 28877994]; CYP1A1 (BioGRID) [PMID 26186194]; DAB2 (IntAct/BioGRID) [PMID 26496610]; DAD1 (BioGRID) [PMID 35271311]; DBN1 (IntAct/BioGRID) [PMID 26496610]; DDIT3 (HPRD) [PMID 1547942]; DDOST (BioGRID) [PMID 35271311]; DDX1 (BioGRID) [PMID 26344197]; DDX3X (BioGRID) [PMID 34445801]; DDX3Y (BioGRID) [PMID 33961781]; DENND1A (IntAct/BioGRID) [PMID 26496610]; DIRAS3 (BioGRID) [PMID 34079125]; DLST (IntAct/BioGRID) [PMID 29128334]; DNAJB6 (BioGRID) [PMID 33961781]; DNAJC6 (BioGRID) [PMID 33961781]; DNM2 (BioGRID) [PMID 22939629]; DOK4 (BioGRID) [PMID 33961781].
PICALM interacts with DYRK1A (BioGRID) [PMID 30773093]; ECT2 (BioGRID) [PMID 31586073]; EEF1A1 (BioGRID) [PMID 22939629, 26344197]; EGFR (IntAct/BioGRID) [PMID 22939629, 35384245]; EPHA5 (IntAct/BioGRID) [PMID 35384245]; EPN1 (IntAct) [PMID 31413325]; EPN2 (IntAct) [PMID 31413325]; EPS15 (IntAct/BioGRID) [PMID 26496610, 28514442, 35044719]; EWSR1 (BioGRID) [PMID 26344197]; FAM20C (BioGRID) [PMID 32149426]; FCHO1 (BioGRID) [PMID 27237791]; FCHO2 (IntAct/BioGRID) [PMID 26496610]; FERMT2 (BioGRID) [PMID 26344197]; FGFR1 (IntAct/BioGRID) [PMID 35384245]; FHL2 (IntAct) [PMID 22829078]; FLOT1 (BioGRID) [PMID 22939629, 34079125]; FN1 (IntAct/BioGRID) [PMID 19738201]; FSCN1 (BioGRID) [PMID 31298480]; FUS (BioGRID) [PMID 26344197]; GAK (IntAct/BioGRID) [PMID 26496610]; GGA2 (BioGRID) [PMID 31076515]; GJA1 (BioGRID) [PMID 34079125]; GSK3A (BioGRID) [PMID 36779422]; GSK3B (BioGRID) [PMID 36779422]; GTSE1 (IntAct/BioGRID) [PMID 26496610, 28514442, 33961781].
PICALM interacts with H2AC18 (BioGRID) [PMID 35271311]; H2AC19 (BioGRID) [PMID 35271311]; HAPSTR1 (BioGRID) [PMID 33660365]; HDAC6 (BioGRID) [PMID 35676659]; HIP1R (IntAct/BioGRID) [PMID 22939629, 26344197, 26496610]; HNRNPA1 (BioGRID) [PMID 25324306]; HNRNPA2B1 (BioGRID) [PMID 35271311]; HNRNPD (BioGRID) [PMID 26344197]; HNRNPDL (BioGRID) [PMID 22939629]; HNRNPH1 (BioGRID) [PMID 26760575]; HOXA11 (BioGRID) [PMID 35271311]; HSPA5 (BioGRID) [PMID 35271311]; IFITM1 (BioGRID) [PMID 34709727]; IFITM3 (BioGRID) [PMID 34709727]; ILF3 (BioGRID) [PMID 22939629]; ILK (BioGRID) [PMID 26344197]; ILVBL (BioGRID) [PMID 26344197]; ISG15 (BioGRID) [PMID 33024031]; ITGA4 (BioGRID) [PMID 22623428]; ITGB1 (BioGRID) [PMID 26344197]; ITLN1 (BioGRID) [PMID 26186194]; ITSN1 (BioGRID) [PMID 22558309]; KBTBD4 (BioGRID) [PMID 33417871]; KCNK3 (IntAct) [PMID 36012204]; KIF14 (BioGRID) [PMID 31586073].
PICALM interacts with KIF20A (BioGRID) [PMID 31586073]; KLHL20 (BioGRID) [PMID 26186194]; KRAS (BioGRID) [PMID 34079125]; KRTCAP2 (BioGRID) [PMID 35271311]; L1TD1 (IntAct) [PMID 25702638]; LAMP2 (BioGRID) [PMID 34079125]; LAMP3 (BioGRID) [PMID 34079125]; LAMTOR1 (BioGRID) [PMID 34079125]; LAMTOR3 (BioGRID) [PMID 22939629]; LIMA1 (IntAct/BioGRID) [PMID 26496610]; LPP (BioGRID) [PMID 26344197]; LYPLA1 (HPRD) [PMID 15182197]; MAP1LC3A (BioGRID) [PMID 24067654]; MARCKS (BioGRID) [PMID 34079125]; MBNL1 (BioGRID) [PMID 33961781]; MCM2 (BioGRID) [PMID 25963833]; MED17 (BioGRID) [PMID 33961781]; MICAL3 (IntAct/BioGRID) [PMID 26496610]; MKI67 (IntAct/BioGRID) [PMID 26949251]; MLEC (BioGRID) [PMID 35271311]; MTMR4 (BioGRID) [PMID 28675297]; MTSS2 (BioGRID) [PMID 33961781]; MYH9 (IntAct/BioGRID) [PMID 26496610]; MYO18A (IntAct/BioGRID) [PMID 26496610]; MYO19 (IntAct/BioGRID) [PMID 26496610].
PICALM interacts with MYO6 (IntAct/BioGRID) [PMID 26496610, 26950368, 29467281]; NAA40 (BioGRID) [PMID 33916271]; NAPA (IntAct) [PMID 28877994]; NAPG (IntAct) [PMID 28877994]; NECAB1 (IntAct) [PMID 31413325]; NPLOC4 (BioGRID) [PMID 26344197]; NTNG1 (BioGRID) [PMID 33961781]; NTRK1 (IntAct/BioGRID) [PMID 25921289, 35384245]; NTRK3 (IntAct/BioGRID) [PMID 35384245]; OCLN (BioGRID) [PMID 34079125]; OCRL (IntAct) [PMID 25107275]; OGT (BioGRID) [PMID 32994395]; OPRD1 (BioGRID) [PMID 28388416]; OST4 (BioGRID) [PMID 35271311]; OSTC (BioGRID) [PMID 35271311]; PAPOLA (BioGRID) [PMID 26344197]; PARP1 (BioGRID) [PMID 35271311]; PELI2 (BioGRID) [PMID 21988832]; PFKM (BioGRID) [PMID 26344197]; PHGDH (IntAct) [PMID 28877994]; PIK3C2A (IntAct/BioGRID) [PMID 26496610, 28514442, 33961781]; PIMREG (BioGRID) [PMID 26186194, 33961781]; PINK1 (BioGRID) [PMID 33961781]; PIP (BioGRID) [PMID 33961781]; PLCG1 (BioGRID/HPRD) [PMID 10926122].
PICALM interacts with PLEKHA4 (BioGRID) [PMID 31091453]; PLEKHA7 (IntAct) [PMID 28877994]; PML (BioGRID) [PMID 34795231]; POGZ (BioGRID) [PMID 33961781]; POLR1D (BioGRID) [PMID 35271311]; PRKN (BioGRID) [PMID 35256949, 35509820]; PRNP (BioGRID) [PMID 36543142]; PRRC2B (IntAct/BioGRID) [PMID 26496610]; PTBP3 (BioGRID) [PMID 35831314]; PTPN23 (BioGRID) [PMID 34761192]; PTPRF (BioGRID) [PMID 26344197]; PXN (BioGRID) [PMID 26344197]; RAB11A (BioGRID) [PMID 37232246]; RAB35 (BioGRID) [PMID 34079125]; RAB4B (BioGRID) [PMID 35831314]; RAC1 (BioGRID) [PMID 31871319]; RAC2 (BioGRID) [PMID 31871319]; RAC3 (BioGRID) [PMID 31871319]; RALBP1 (IntAct/BioGRID) [PMID 28514442, 33961781]; RBM38 (BioGRID) [PMID 33961781]; RBM47 (BioGRID) [PMID 33961781]; RBPMS (IntAct/BioGRID) [PMID 27107012]; RDH11 (BioGRID) [PMID 33961781]; RHOB (BioGRID) [PMID 31871319, 34079125]; RHOD (BioGRID) [PMID 31871319].
PICALM interacts with RHOF (BioGRID) [PMID 31871319]; RHOG (BioGRID) [PMID 31871319]; RHOJ (BioGRID) [PMID 31871319]; RHOQ (BioGRID) [PMID 31871319]; RHOU (BioGRID) [PMID 31871319]; RHOV (BioGRID) [PMID 31871319]; RND3 (BioGRID) [PMID 31871319]; RNF214 (BioGRID) [PMID 35831314]; RNF43 (BioGRID) [PMID 34702444]; ROR1 (IntAct/BioGRID) [PMID 35384245]; ROR2 (IntAct/BioGRID) [PMID 35384245]; RPN1 (IntAct/BioGRID) [PMID 28877994, 35271311]; RPN2 (BioGRID) [PMID 35271311]; RPRD1B (IntAct) [PMID 28877994]; RPS6KA1 (BioGRID) [PMID 36736316]; RPS6KA3 (BioGRID) [PMID 36736316]; RPS6KA4 (BioGRID) [PMID 36736316]; RPSA (IntAct) [PMID 28877994]; RRBP1 (IntAct) [PMID 28877994]; RSPRY1 (IntAct) [PMID 28877994]; RTRAF (BioGRID) [PMID 26344197]; SAFB (IntAct) [PMID 28877994]; SCARB2 (IntAct/BioGRID) [PMID 30833792]; SDC4 (IntAct) [PMID 28877994]; SEC13 (IntAct/BioGRID) [PMID 26496610, 28877994].
PICALM interacts with SEC16A (IntAct/BioGRID) [PMID 26496610]; SEC23A (IntAct) [PMID 28877994]; SEC23B (IntAct) [PMID 28877994]; SEC24C (IntAct/BioGRID) [PMID 22939629, 28877994]; SEC24D (BioGRID) [PMID 22939629]; SEH1L (IntAct) [PMID 28877994]; SEMA7A (IntAct) [PMID 28877994]; SEPHS1 (IntAct) [PMID 28877994]; SEPTIN2 (IntAct) [PMID 28877994]; SEPTIN7 (IntAct) [PMID 28877994]; SERBP1 (BioGRID) [PMID 33961781]; SERPINB1 (BioGRID) [PMID 35831314]; SERPINH1 (IntAct) [PMID 28877994]; SET (IntAct) [PMID 28877994]; SETD1A (IntAct) [PMID 28877994]; SF1 (IntAct) [PMID 28877994]; SFPQ (IntAct) [PMID 28877994]; SGF29 (IntAct) [PMID 28877994]; SGTA (IntAct) [PMID 28877994]; SH3GL1 (IntAct) [PMID 28877994]; SH3GLB2 (BioGRID) [PMID 22939629]; SH3KBP1 (IntAct) [PMID 28877994]; SHKBP1 (IntAct) [PMID 28877994]; SIPA1L3 (IntAct) [PMID 28877994]; SIRT1 (BioGRID) [PMID 23382074].
PICALM interacts with SLBP (IntAct) [PMID 28877994]; SLC25A32 (BioGRID) [PMID 26186194]; SLC25A41 (BioGRID) [PMID 26186194]; SMAP2 (BioGRID) [PMID 29395067]; SMN1 (IntAct) [PMID 28877994]; SMN2 (IntAct) [PMID 28877994]; SMTN (IntAct) [PMID 28877994]; SMURF1 (BioGRID) [PMID 20804422]; SNAP91 (BioGRID) [PMID 33961781]; SNRNP27 (IntAct/BioGRID) [PMID 28514442, 33961781]; SNRNP70 (IntAct) [PMID 28877994, 31413325]; SNW1 (IntAct/BioGRID) [PMID 20467437, 28877994]; SNX33 (IntAct) [PMID 31413325]; SNX9 (IntAct) [PMID 28877994]; SORBS1 (IntAct) [PMID 28877994]; SORBS2 (IntAct) [PMID 28877994]; SOX2 (BioGRID) [PMID 26186194]; SPINT1 (IntAct) [PMID 28877994]; SPTAN1 (IntAct) [PMID 28877994]; SPTBN1 (IntAct) [PMID 28877994]; SQSTM1 (IntAct) [PMID 28877994]; SRC (IntAct) [PMID 28877994]; SRRM2 (IntAct) [PMID 28877994]; SRRT (IntAct) [PMID 28877994]; SRSF6 (BioGRID) [PMID 33397371].
PICALM interacts with SSR1 (IntAct) [PMID 28877994]; ST3GAL5 (BioGRID) [PMID 33961781]; STAMBPL1 (IntAct/BioGRID) [PMID 28514442, 33961781]; STIP1 (BioGRID) [PMID 33239621]; STOML2 (IntAct) [PMID 28877994]; STON2 (IntAct/BioGRID) [PMID 26496610, 28877994]; STT3B (BioGRID) [PMID 35271311]; STX6 (BioGRID) [PMID 34079125]; STX7 (BioGRID) [PMID 34079125]; STXBP1 (BioGRID) [PMID 26344197]; STYK1 (IntAct/BioGRID) [PMID 35384245]; SYNE3 (BioGRID) [PMID 34079125]; TBC1D5 (BioGRID) [PMID 35831314]; TENM1 (BioGRID) [PMID 25648896]; TGOLN2 (IntAct/BioGRID) [PMID 29568061]; TNRC6A (IntAct/BioGRID) [PMID 26496610]; TRAF3IP1 (IntAct) [PMID 31413325]; TRIM25 (BioGRID) [PMID 26344197]; TRIM67 (BioGRID) [PMID 36215168]; UNC13D (BioGRID) [PMID 26344197]; UNK (BioGRID) [PMID 25737280]; VCAM1 (IntAct/BioGRID) [PMID 19738201, 22623428]; VCL (BioGRID) [PMID 26344197]; VMP1 (IntAct/BioGRID) [PMID 30833792]; WDR76 (BioGRID) [PMID 31353912].
PICALM interacts with WIF1 (BioGRID) [PMID 33961781]; WNK1 (IntAct/BioGRID) [PMID 26496610]; XPO1 (BioGRID) [PMID 26673895]; YBX1 (IntAct) [PMID 23986595]; ZBTB2 (BioGRID) [PMID 33961781]; ZC3H10 (IntAct/BioGRID) [PMID 32296183]; ZDHHC5 (IntAct) [PMID 31402609]; ZFPL1 (BioGRID) [PMID 34079125]; ZNF444 (BioGRID) [PMID 33961781]; ZNF521 (IntAct) [PMID 31413325].